# LOXL1

Organism: Homo sapiens
Source: miEAA, miRTarBase mature

microRNAs (6):
hsa-miR-193b-3p, hsa-miR-148b-3p, hsa-miR-124-3p, hsa-miR-93-5p, hsa-miR-335-5p, hsa-miR-132-3p
